Organism: Homo sapiens
Source: Enrichr library Virus-Host PPI P-HIPSTer 2020
Set type: human proteins that interact, or are predicted to interact, with a virus or viral protein
Resource: http://phipster.org/

Genes (55):
APOH, APP, ARHGEF4, ATM, BAG3, C1R, C1S, C2, C4BPA, CD46, CD55, CD8A, CFB, CFH, CFHR4, CFHR5, CR2, CSMD1, CSMD2, CSMD3, CSNK2A1, F13B, FBLN7, FN1, GRB2,
ICAM1, ICAM4, LILRB1, MASP2, NOTCH1, NPM1, PAPPA2, SELE, SELL, SELP, SEZ6, SEZ6L, SEZ6L2, SFN, SIRT1, SRC, SRPX, STAT1, STAT3, SUSD4, SVEP1, TPO, VCAM1, VHL, YWHAB,
YWHAE, YWHAG, YWHAH, YWHAQ, YWHAZ

Gene list: Echovirus E31 VP2
